# double-strand break repair involved in meiotic recombination

Organism: Sus scrofa
Source: Gene Ontology annotations
Aspect: biological process
Evidence codes: IBA biological aspect of ancestor; IEA electronic annotation

The repair of double-strand breaks in DNA via homologous and nonhomologous mechanisms to reform a continuous DNA helix that contributes to reciprocal meiotic recombination.

Genes annotated directly (2):
- FANCD2 (FA complementation group D2): involved in, IBA
- BRIP1 (BRCA1 interacting helicase 1): involved in, IBA

Genes annotated directly: involved in, IEA (9):
BRCA2, BRME1, DMC1, FIGNL1, FIRRM, HSF2BP, SWSAP1, ZCWPW1, ZSWIM7

Identifier: GO:1990918
Parent terms: is a double-strand break repair; is a meiotic cell cycle process; part of reciprocal meiotic recombination
